# beta-lactamase activity (GO:0008800)

Organism: Mus musculus
Source: miEAA, GO Annotations indirect mature

microRNAs (1):
- mmu-miR-3961
